Organism: Drosophila melanogaster
Source: Alliance of Genome Resources curated wild-type expression

Genes expressed here (1):
- ppk (pickpocket): (adult stage, in situ reporter) PMID:32975212

Structure: adult abdominal dorsal multidendritic neuron ddaC
Mechanosensory multidendritic neuron that innervates the adult abdomen, extending dendrites under the dorsal body wall (tergite). It is remodeled from the larval ddaC neuron of the corresponding segment (Shimono et al., 2009).
Identifier: FBbt:00048431
Parent terms: is a adult abdominal multidendritic neuron; is a adult multidendritic class IV neuron
